# RMG(WBbt:0006842)

Organism: Caenorhabditis elegans
Source: WormEnrichr library Anatomic Associations WormBase 2018
Set type: genes associated with an anatomical structure

Genes (18):
- avr-15 (Ig-like domain-containing protein;Neurotransmitter-gated ion-channel transmembrane domain-containing protein)
- cam-1 (Tyrosine-protein kinase receptor cam-1)
- dkf-2 (Serine/threonine-protein kinase dkf-2)
- dop-5 (G-protein coupled receptors family 1 profile domain-containing protein)
- flp-1 (SQPNFLRF-amide)
- flp-21 (GLGPRPLRF-amide)
- flp-5 (GAKFIRF-amide)
- goa-1 (Guanine nucleotide-binding protein G(o) subunit alpha)
- ilcr-1 (Interleukin cytokine receptor-related protein 1)
- ilcr-2 (Interleukin cytokine receptor-related protein 2)
- ncs-1 (Neuronal calcium sensor 1)
- nfki-1 (ANK repeat-containing protein nipk-1)
- npr-1 (Neuropeptide receptor npr-1)
- pdf-1 (Pigment dispersing factor homolog pdf-1)
- pik-1 (Pelle-like serine/threonine-protein kinase pik-1)
- sax-7 (Fibronectin type-III domain-containing protein;Neuroglian)
- srab-12 (Serpentine Receptor, class AB (class A-like))
- unc-7 (Innexin;Innexin unc-7)
